Organism: Homo sapiens
Source: Gene Ontology annotations
Aspect: molecular function
Evidence codes: EXP inferred from experiment; IBA biological aspect of ancestor; IEA electronic annotation

Genes annotated directly (1):
- ENPP2: enables, EXP PMID:12176993; EXP PMID:15769751; EXP PMID:18175805; EXP PMID:21240271; 4 more

GO term: alkylglycerophosphoethanolamine phosphodiesterase activity
Catalysis of the reaction: H2O + 1-alkyl-sn-glycero-3-phosphoethanolamine = ethanolamine + 1-alkyl-sn-glycerol 3-phosphate.
Identifier: GO:0047391
Parent terms: is a phosphoric diester hydrolase activity
